Organism: Homo sapiens
Source: Probes & Drugs

Targets (6):
- KDM1A (lysine demethylase 1A): biochemical pActivity 5.87
- HDAC6 (histone deacetylase 6): biochemical pActivity 8.62
- HDAC2 (histone deacetylase 2): cellular pActivity 8.33
- HDAC1 (histone deacetylase 1): cellular pActivity 8.68
- HDAC8 (histone deacetylase 8): biochemical pActivity 6.97
- HDAC5 (histone deacetylase 5): cellular pActivity 5.07

Compound: HDAC-IN-57
